Organism: Canis lupus familiaris
Source: Gene Ontology annotations
Aspect: molecular function
Evidence codes: IEA electronic annotation

Genes annotated directly (1):
- WNT5A (Wnt family member 5A): enables, IEA

GO term: receptor tyrosine kinase-like orphan receptor binding
Binding to a receptor tyrosine kinase-like orphan receptor (Ror).
Identifier: GO:0005115
Parent terms: is a signaling receptor binding
